Relations of Homo sapiens LMOD2 in curated interaction databases, through Pathway Commons

LMOD2 interacts with NR3C1 (BioGRID) [PMID 31182584]; RECQL4 (BioGRID) [PMID 29229926].